Organism: Homo sapiens
Source: Harmonizome dataset HMDB Metabolites of Enzymes
Set type: metabolite
Association: protein-metabolite associations by manual literature curation
Measurement: association by literature curation

Genes (34):
APOA1, APOA4, APOA5, APOB, APOC3, APOE, CD36, CEL, CES1, CETP, CPT1A, CPT1B, CPT2, DGAT1, DGAT2, LIPA, LIPC, LIPE, LIPF, LIPG, LPL, MGLL, MOGAT1, MOGAT2, MOGAT3,
MTTP, P4HB, PLB1, PNLIP, PNLIPRP1, PNLIPRP2, PNPLA3, PNPLA4, SLC27A1

Set: TG(22:4(7Z,10Z,13Z,16Z)/20:5(5Z,8Z,11Z,14Z,17Z)/o-18:0)
Link: http://www.hmdb.ca/metabolites/HMDB54882
